# MARK1 (microtubule affinity regulating kinase 1)

Organism: Homo sapiens
Source: KEA3, The Kinase Library library
Content: substrates predicted from peptide-array kinase motifs

Predicted substrates (773):
PRM2, FBXO42, TTN, SHROOM4, STXBP6, KLC2, KIFC3, PELP1, KRCC1, CRTC3, HTT, TBC1D14, PARP1, KLF13, ARID5B, EML3, UVSSA, MICAL3, SDCBP2, CDC25C, CYS1, MAP1S, KIF21B, LURAP1, SSH2,
CERT1, SDHA, PIK3R4, HDAC5, ALKBH5, RIN1, RBBP6, CEP85L, CIC, PTPN13, BRCC3, MYO18A, SRGAP1, TRPV1, GPR15, STAR, FGD6, TRIM32, HNRNPA1, HDAC4, DAZL, CUEDC1, CCT3, DCLRE1A, PRKD3,
SRSF1, XRCC5, HPS5, ISCU, HDGFL2, EDC4, RAI14, NOP56, HDAC7, RSBN1, RBM17, FRMD5, ZC3HAV1, EXPH5, MAP1B, MTMR1, CDKN1A, CRTC2, TOR4A, FOXO4, ZFC3H1, REPS2, KCNH2, GPR137C, PRKD2,
GOPC, PIKFYVE, SF3A3, BSDC1, WRN, PDE4D, ATAD2, SH3BP4, RAP2C, CPSF4, TPCN1, ATF4, MTSS2, SLC12A4, RAB18, MICALL1, SIRT7, WASHC2A, NEB, PIK3R1, ENDOG, WASHC2C, KIAA0586, CDC42EP3, PARD3B,
LYL1, SYNJ1, MLLT10, CIAPIN1, PPIP5K1, GPSM2, SYNE2, ZDHHC8, GNL3L, RANBP1, ZFP36L2, MAP2, PRR14L, ULK1, GOLGA4, SLC8A2, WDR1, ZCCHC24, ZNF275, REEP1, GFPT1, MARCHF7, TMCC1, ADGRG2, CARMIL2,
SCN8A, ARAF, CEP68, SOX5, APC2, MID2, SF1, MYOM2, PEX3, RNF8, CCDC88A, RECQL4, USP6NL, CTDSPL2, GDI2, PDE3A, PPP1R12A, XPA, KIF1A, FMNL2, HDAC9, NAV2, KIF23, PDE4B, KIF13B,
DENND1A, PAK6, KCNQ5, HECW1, PLEKHG3, RPL13, PRRT3, SGO2, OTOP3, PRRC2C, SYTL2, RAB3IP, MINK1, ARHGAP39, PLEC, IQGAP1, APBA2, SACK1G, BMP2K, LUZP1, PIP5K1B, ATP5IF1, DEPDC7, UBR4, NCAPH2,
POM121C, HNRNPA0, SPTAN1, SLC24A2, MED13L, SNTB2, EIF4G3, FGF13, EIF4G2, TIAM1, NEK3, ALS2, INVS, ZDHHC5, SSTR1, REEP4, PELI1, JPH3, NUP153, STIM1, KLC3, TMEM214, ARHGAP33, ADCY6, ZFYVE26,
PDZD2, CLASP1, PROB1, SF3B1, CD163L1, COBLL1, PRPF8, NOSIP, CDC42EP4, FAM199X, EPN2, SNURF, ZMYND8, FHOD3, SHROOM2, DAPK2, MAP7, PTPN7, CELSR3, AP1AR, TNKS, PRDX3, GPI, THEMIS2, HNRNPA3,
UTP14A, ARHGEF7, SH2D3C, PEAK1, CAMK2G, ARHGEF2, PROX1, MLIP, LRIG3, ARHGAP15, SLC8A1, PRKD1, SRSF9, ARHGEF17, THOP1, ZNF337, HNRNPM, SCD, UQCRC1, UBR5, CDC26, ARHGAP9, LRRFIP2, DENND1B, SOX6,
CHMP1A, NUP98, RALGAPA1, RPRD1A, SCEL, CPPED1, PCDH12, HERC1, RIMS1, EP300, RPL3, ARHGAP45, MKNK1, CCDC18, RNF157, RIPK2, SH2D5, GPSM3, CFI, REM2, ZNF84, CCDC120, BLTP1, BRD1, CARD11,
MGRN1, ARID1A, LAYN, LSP1, BTK, RPAP3, TRIP12, PLK1, KIAA1614, USP8, MPL, AJM1, SMTN, RAP2A, TMEM200A, DOK3, RPA1, RAP1A, RGS10, SIRT1, ERC1, JAKMIP2, MCM6, CHAT, BBX,
EPS15L1, OSBPL10, MTFR1L, OSBPL7, POM121, ABL1, DNAJC7, JAK1, CCDC85A, METTL3, WWC1, SLC45A4, RNF34, CLIP1, EEPD1, DCUN1D4, CAVIN2, PTPN11, KRIT1, TMEM100, RAPGEF2, MAST4, PLAGL2, CFTR, FRYL,
STK11, RBM5, WIPF2, NCDN, NKRF, PGAM1, PIK3R5, SSH1, RAB11FIP2, E2F1, SNAI1, UBR1, SPIRE2, FCMR, GMPR2, MON1A, GAL, WDR81, TRPC6, MAP4, BAHD1, AIF1, PIP5K1A, VPS50, EPB41L4A,
PLEKHA6, RASIP1, LRP1, ERCC6L, MAP3K2, CTNND1, USP13, PLEKHA5, CBX8, COBL, FAM117B, RFFL, SNX4, CDK18, DNAJC9, FLNA, PHLPP2, RARG, CCAR1, ITSN2, RABEP1, STIM2, MME, NOP2, MB21D2,
SENP7, FLNB, EVL, TMC5, SLC14A2, SLAIN1, RGS3, FOXO3, PFDN4, PTPN3, KCNA5, KCNN3, EPS8L1, SNX18, KIDINS220, NAV1, PLIN5, MAPKBP1, TJP1, PDZD7, LRRC1, CGN, SPECC1, SLC9A3, AKAP5,
GALNT2, TRIP10, FRMD4A, SRRM2, PTPN5, ZC3H18, ERBB2, TAB2, DOCK8, NAA35, COG3, RAP1B, PPFIBP1, TAOK1, DVL3, HUWE1, SSR3, YLPM1, TAOK2, EPB41, XIRP1, LRFN1, TBCC, KIF16B, SH2B1,
SLC30A1, CPS1, PPP1R12C, AKAP13, VCPIP1, FRY, PIEZO1, HIVEP3, DDX28, SLC9A5, SAMD4A, ABLIM1, EXOC1, TNFAIP2, TUBB1, SDCBP, PRICKLE2, FAM135A, SORBS1, CDK5R1, TRIM25, TP53I11, SACK1B, FRMD4B, KYAT3,
PREP, HK2, TBC1D10A, MCU, ADAM22, NOP58, ESD, FASN, MAST2, PGAM4, FBF1, SRCAP, PSMD2, CCR7, TLN1, DMWD, ACACB, PARD3, CD22, SREBF1, USP42, MTMR4, MID1, KCTD20, BMAL1,
BICC1, MELK, RHPN2, CENPI, TMCC3, TNS1, PLA2G4C, ITPRID2, GEM, PLEKHO1, NEK6, CBY1, LCP1, ZNRF2, KANK1, PITPNM1, SYTL3, MUC16, TAPT1, MYCN, RIMS3, FHIP1B, MISP, GPR174, BRWD1,
RPTOR, RGL2, MKI67, ZNF318, BLTP3B, FYTTD1, ARHGAP27, R3HCC1, FNDC3B, LSR, FOXO1, MAST3, TJP2, CDK5RAP2, RPS17, SNRK, EPN3, TJP3, PDE3B, ANKRD55, UBA1, BCAR1, ARHGAP31, DCAF10, MAP7D1,
APBA1, VCP, MTRR, PIEZO2, FMNL3, RNF31, BLVRA, CDT1, PLCH1, THRAP3, MNAT1, SPAG5, EPPK1, DTX2, FRMPD3, SCLT1, KMT2D, NOL10, MARCHF3, PTPN21, SLC2A13, TC2N, AKAP11, USP40, SHANK3,
NFRKB, ARAP3, SLC18B1, KDM3A, PLEKHM3, CCDC88B, MTCL2, HERC4, PLCH2, SPG11, REPS1, AKAP9, PLEKHG5, PPP1R12B, MACC1, MASTL, MCOLN2, MYO9A, SENP2, SP140, CCDC85C, DAB2IP, PAPOLG, CUL4A, HNRNPA1L2,
NPR1, HSF1, CAMK2B, SENP6, PITPNM3, OAS2, MYH15, ADAM17, ARAP2, PDE11A, LSM7, JCAD, KIF27, CEP89, SRSF4, NRIP1, GABRB3, FAM91A1, RRAD, PRAG1, SMARCC1, ZFP91, EIF3M, BCOR, VPS13D,
FADD, TELO2, PCTP, RIMS2, SHROOM3, ANKRD27, PGM1, KANK2, ARFGAP2, PHLDB2, SHANK2, ADGRL3, KIF1C, NCOA7, TLK1, YAP1, PLEKHO2, FNIP1, BOD1L1, MAPT, CCNY, MAP3K7, PPFIBP2, ITGB2, BCAS3,
TENM4, TTLL11, DENND6A, SH3BP5L, TASOR2, E2F7, MGLL, MYH11, ZNF609, MATR3, SASH1, ADRB2, RNF169, TDP1, DSP, TMEM9B, DEF6, PRKAR2A, JAKMIP1, CASP9, PVALB, CLK1, NCOR2, KLC1, SELENON,
TBC1D1, BIN2, PPP6R3, GTSE1, RAB11FIP1, DLG5, INPP5E, RBM22, KCNK9, SPHK2, PLEKHH2, GEMIN5, KLC4, ARHGAP22, RASGRP2, MAST1, LXN, SAXO6, ADD1, ERBIN, GPRC5A, VIPAS39, PPFIA1, CAMSAP2, APC,
RANBP2, SPAG9, KIF13A, PUM1, PPP1R13L, LGR5, NCF1, SHC3, TP53BP2, ITPKB, PRR14, ARFGEF1, ALDH1A1, CUX1, GYS1, HECW2, SFPQ, REEP3, RERE, SH2B3, SYTL4, PTPN6, ARHGAP23, RELCH, MTUS1,
KCNK2, NOAZFP, FGD1, NCOA6, KANSL1L, TRPV4, FAM53B, EPB41L3, PPIP5K2, KIAA1217, MAP3K12, RAP2B, USP31, PI4KB, IRS1, CEP57, P2RY2, PIM3, LHX3, LZTS1, MACIR, CAPN1, TMCC2, FEZ1, KCNJ3,
PRXL2B, CDK17, SNX6, MLPH, MTMR3, CX3CR1, CLK4, ARHGAP32, REEP2, LIMCH1, MBOAT2, STARD13, CRTC1, ANKS1A, DNAJC21, PRRC2A, IQGAP2, ARHGAP30, CEP170, MAP1A, SKIC2, TNS3, RIPOR3, EIF4G1, ADGRL2,
SHANK1, EIF4ENIF1, BLM, EEIG1, BSN, THEMIS, SPEG, NEK1, SH3D19, RALGPS2, NET1, DENND3, SRSF6, GPHN, DOCK7, PKP3, NSUN5, RC3H2, ECT2, U2SURP, LMO7, BAIAP2L2, AFDN
